# ubiquitin activating enzyme activity

Organism: Danio rerio
Source: Gene Ontology annotations
Aspect: molecular function
Evidence codes: IBA biological aspect of ancestor; IEA electronic annotation

Catalysis of the reaction: E1 + ubiquitin + ATP--> E1-ubiquitin + AMP + PPi, where the E1-ubiquitin linkage is a thioester bond between the C-terminal glycine of Ub and a sulfhydryl side group of an E1 cysteine residue. This is the first step in a cascade of reactions in which ubiquitin is ultimately added to a protein substrate.

Genes annotated directly (3):
- uba6 (ubiquitin like modifier activating enzyme 6): enables, IEA; IBA
- uba7 (ubiquitin-like modifier activating enzyme 7): enables, IEA
- uba1 (ubiquitin-like modifier activating enzyme 1): enables, IEA; IBA

Identifier: GO:0004839
Parent terms: is a ubiquitin-like modifier activating enzyme activity
